GO term: inositol 1,4,5 trisphosphate binding
Species: Rattus norvegicus
Database: Gene Ontology annotations
Description: Binding to inositol 1,4,5 trisphosphate.
Identifier: GO:0070679
Synonyms: InsP3 binding; IP3 binding
Parent terms: is a anion binding; is a alcohol binding
Aspect: molecular function
Evidence codes: IBA biological aspect of ancestor; IDA direct assay; IEA electronic annotation; IMP mutant phenotype; ISO sequence orthology; ISS sequence or structural similarity

Genes annotated directly (11):
- Cyth2 (cytohesin 2): enables, ISS; ISO
- Itpr1 (inositol 1,4,5-trisphosphate receptor, type 1): enables, IDA PMID:36376291; IEA; ISS; IBA; 1 more
- Itpr2 (inositol 1,4,5-trisphosphate receptor, type 2): enables, IDA PMID:10969001; IDA PMID:17081354; IEA; IBA
- Itpr3 (inositol 1,4,5-trisphosphate receptor, type 3): enables, IDA PMID:17320950; IDA PMID:17373911; IEA; IBA; 1 more
- Plcd1 (phospholipase C, delta 1): enables, IMP PMID:8602259
- Plcl2 (phospholipase C-like 2): enables, IEA
- Rph3a (rabphilin 3A): enables, IDA PMID:18945677
- Trpc3 (transient receptor potential cation channel, subfamily C, member 3): enables, IBA; IEA; ISO
- Trpc5 (transient receptor potential cation channel, subfamily C, member 5): enables, IEA; ISO
- Trpc6 (transient receptor potential cation channel, subfamily C, member 6): enables, ISO
- Trpc7 (transient receptor potential cation channel, subfamily C, member 7): enables, IBA

Genes annotated directly: enables, IBA; ISO (4):
- Xndc1n (XRCC1 N-terminal domain containing 1, N-terminal like)
- Trpc4 (transient receptor potential cation channel, subfamily C, member 4)
- Trpc2 (transient receptor potential cation channel subfamily C member 2)
- Trpc1 (transient receptor potential cation channel, subfamily C, member 1)
